# cellular response to polyamine macromolecule (GO:1904584)

Organism: Rattus norvegicus
Source: miEAA, GO Annotations indirect mature

microRNAs (1):
rno-miR-338-3p
